GO term: IMP metabolic process
Species: Rattus norvegicus
Database: Gene Ontology annotations
Description: The chemical reactions and pathways involving IMP, inosine monophosphate.
Identifier: GO:0046040
Synonyms: IMP metabolism
Parent terms: is a purine ribonucleotide metabolic process; is a purine ribonucleoside monophosphate metabolic process
Child terms with annotated genes: IMP biosynthetic process (11); IMP catabolic process (7)
Aspect: biological process
Evidence codes: IBA biological aspect of ancestor; IDA direct assay; ISO sequence orthology; ISS sequence or structural similarity

Genes annotated directly (4):
- Adss1 (adenylosuccinate synthase 1): involved in, IDA PMID:3759987; IBA
- Hprt1 (hypoxanthine phosphoribosyltransferase 1): involved in, ISS; ISO
- Adss2 (adenylosuccinate synthase 2): involved in, IDA PMID:71897; IBA
- Nt5c2 (5'-nucleotidase, cytosolic II): involved in, IDA PMID:19913594; IDA PMID:6260203; IBA; ISO

Further genes annotated to more specific terms (16):
Adsl, Ampd1, Ampd2, Ampd3, Aprt, Atic, Gart, Nt5c, Nt5c1a, Paics, Pfas, Pnp, Ppat, Urad, Urah, Xdh
